Organism: Rattus norvegicus
Source: Gene Ontology annotations
Aspect: biological process
Evidence codes: IEA electronic annotation; ISO sequence orthology

Genes annotated directly (3):
- Epas1 (endothelial PAS domain protein 1): involved in, ISO
- Pitx1 (paired-like homeodomain 1): acts upstream of or within, ISO
- Tcf7l2 (transcription factor 7 like 2): acts upstream of or within, ISO | involved in, IEA; ISO

Further genes annotated to more specific terms (1):
Myod1

GO term: myoblast fate commitment
The process in which the developmental fate of a cell becomes restricted such that it will develop into a myoblast. A myoblast is a mononucleate cell type that, by fusion with other myoblasts, gives rise to the myotubes that eventually develop into skeletal muscle fibers.
Identifier: GO:0048625
Parent terms: is a cell fate commitment; part of myoblast differentiation
Child terms with annotated genes: myoblast fate determination (1)
